Organism: Homo sapiens
Source: MSigDB 2026.2.Hs, GO biological process

Members (74):
SKA2, TRIP13, MEIOB, MEIOC, PTTG2, FANCD2, TUBB8, TERB1, SPIDR, SYCE2, PTTG3P, RNF212, NDC80, REDIC1, NCAPH, C1orf146, SKP1, DCAF13, SYCE1L, SHOC1, STAG3, SGO1, PTTG1, SYCP3, IHO1,
PSMC3IP, SGO2, KNL1, DMC1, SKA1, NUF2, SYCE1, TEX11, SIRT7, SMC4, SPATA22, CHFR, PTEN, MOS, ANKRD31, SYCP1, FMN2, TEX15, HORMAD2, MAPK15, PRDM9, ESPL1, HORMAD1, MEIKIN, SYCP2,
C9orf78, RNF212B, TEX12, FBXO47, MSH5, CCNB1IP1, C14orf39, DDB1, BAG6, ZWINT, P3H4, MEI4, SKA3, WASHC5, KASH5, TTK, M1AP, GOLGA2, MAJIN, ZCWPW1, TERB2, SUN1, SYCE3, MND1

Gene set: GOBP_MEIOTIC_CHROMOSOME_SEGREGATION
meiotic chromosome segregation
Exact source: GO:0045132
